# sensitive to JM216

Organism: Schizosaccharomyces pombe
Source: PomBase single-locus phenotype annotations

A phenotype observed in the vegetative growth phase of the life cycle in which cells show increased sensitivity to JM216 (also called satraplatin). Cells stop growing (and may die) at a concentration of JM216 that allows wild type cells to grow.

Genes whose perturbation gives this phenotype (10):
- rad1 (checkpoint clamp complex protein Rad1): rad1-1 (unknown, Not assayed or wild type, cell growth assay) PMID:9658208
- rad15 (transcription factor TFIIH complex subunit Rad15): rad5-158 (unknown, Not assayed or wild type, cell growth assay) PMID:9658208
- rad16 (DNA repair endonuclease XPF): rad16-U (partial_amino_acid_deletion, Not assayed or wild type, cell growth assay) PMID:9658208
- rad17 (RFC-like checkpoint protein Rad17): rad17-W (unknown, Not assayed or wild type, cell growth assay) PMID:9658208
- rad2 (FEN-1 endonuclease Rad2): rad2-44 (unknown, Not assayed or wild type, cell growth assay) PMID:9658208
- rad3 (ATR checkpoint kinase Rad3): rad3-136 (unknown, Not assayed or wild type, cell growth assay) PMID:9658208
- rad4 (BRCT domain protein Rad4): rad4-138 (unknown, Not assayed or wild type, cell growth assay) PMID:9658208
- rad8 (ATP-dependent chromatin remodeller/ubiquitin-protein ligase E3 Rad8): rad8-190 (unknown, Not assayed or wild type, cell growth assay) PMID:9658208
- rad9 (checkpoint clamp complex protein Rad9): rad9-192 (unknown, Not assayed or wild type, cell growth assay) PMID:9658208
- rhp7 (DNA repair protein): rad7-185 (unknown, Not assayed or wild type, cell growth assay) PMID:9658208

Identifier: FYPO:0004402
Synonyms: hypersensitive to JM216; sensitive to JM216 during vegetative growth; sensitive to satraplatin
Parent terms: is a increased sensitivity to chemical during vegetative growth
